# 3-demethoxyubiquinol 3-hydroxylase activity

Organism: Candida parapsilosis CDC317
Source: Gene Ontology annotations
Aspect: molecular function
Evidence codes: IEA electronic annotation

Catalysis of the reaction: a 6-methoxy-3-methyl-2-all-trans-polyprenyl-1,4-benzoquinol + donor-H2 + O2 = acceptor + a 3-demethylubiquinol + H2O.

Genes annotated directly (1):
- CPAR2_303330 (putative monooxygenase): enables, IEA

Identifier: GO:0008682
Parent terms: is a monooxygenase activity; is a oxidoreductase activity, acting on paired donors, with incorporation or reduction of molecular oxygen
